sulfanilamide
Homo sapiens, DSigDB

Evidence: text mining of abstracts

Genes named with it (18):
- RERE (arginine-glutamic acid dipeptide repeats): PMID 20158229, 24984233, 21815642, 21445627, 25084517, 22868748
- SLC52A2 (solute carrier family 52 member 2): PMID 22104146, 20207136, 22437117, 22342268, 24405705, 21539377
- KSR1 (kinase suppressor of ras 1): PMID 21975604, 20947666, 20701539, 22827711, 25084639, 23529860
- CFD (complement factor D): PMID 22027947, 22208739, 20843552, 21332198, 21309595, 20493516
- MINDY3 (MINDY lysine 48 deubiquitinase 3): PMID 22088143, 23677447, 21506569, 23689938, 23661047, 23569766
- KRIT1 (KRIT1 ankyrin repeat containing): PMID 22369938, 23760276, 20860665, 23495675, 20172594, 22307798
- MMP2 (matrix metallopeptidase 2): PMID 21925881, 22411188, 19412908, 19412908, 23755195, 22771631
- AURKB (aurora kinase B): PMID 24900526, 24681986, 24440479, 24036042, 20591207, 24900710
- ATP8A2 (ATPase phospholipid transporting 8A2): PMID 24675381, 21946852, 24528472, 23678027, 23296747
- DBF4B (DBF4B-CDC7 kinase regulatory subunit): PMID 22816446, 22850190, 20221587, 21204907, 19997042, 19997042
- PTGS1 (prostaglandin-endoperoxide synthase 1): PMID 22992107, 22796043, 22095955, 20202839, 22341941, 20600917
- ATP1B1 (ATPase Na+/K+ transporting subunit beta 1): PMID 23678027, 24051370, 21190426, 22508302, 22360559, 23296747
- NDUFA5 (NADH:ubiquinone oxidoreductase subunit A5): PMID 22816446, 23776401, 24251446, 22359481, 19997042
- INS (insulin): PMID 23144351, 22306490, 20591207, 20159253, 21521772
- SLC25A20 (solute carrier family 25 member 20): PMID 24375583, 20620244, 21506176, 23018095, 20819065, 20591207
- APP (amyloid beta precursor protein): PMID 20207136, 20207136, 20347593, 22429097, 23181502, 23181502
- EMD (emerin): PMID 24239761, 21351294, 24666935, 20005022, 21459663
- BBS9 (Bardet-Biedl syndrome 9): PMID 20821503, 21221546, 23141315, 24439501, 24666935
